Pathway: TSLP
Species: Homo sapiens
Database: NetPath, Enrichment Map gene sets

Genes (16):
- EIF4E (eukaryotic translation initiation factor 4E)
- STAT1 (signal transducer and activator of transcription 1)
- MAPK1 (mitogen-activated protein kinase 1)
- MAPK9 (mitogen-activated protein kinase 9)
- NFKBIA (NFKB inhibitor alpha)
- STAT5B (signal transducer and activator of transcription 5B)
- NFKB1 (nuclear factor kappa B subunit 1)
- MAP2K1 (mitogen-activated protein kinase kinase 1)
- STAT4 (signal transducer and activator of transcription 4)
- NFKB2 (nuclear factor kappa B subunit 2)
- MAPK14 (mitogen-activated protein kinase 14)
- RELA (RELA proto-oncogene, NF-kB subunit)
- STAT3 (signal transducer and activator of transcription 3)
- RELB (RELB proto-oncogene, NF-kB subunit)
- MAPK8 (mitogen-activated protein kinase 8)
- MAPK3 (mitogen-activated protein kinase 3)
